Gene set: TG(20:3n6/22:0/22:5(4Z,7Z,10Z,13Z,16Z))
Species: Homo sapiens
Database: Harmonizome dataset HMDB Metabolites of Enzymes
Link: http://www.hmdb.ca/metabolites/HMDB53717
Set type: metabolite
Association: protein-metabolite associations by manual literature curation
Measurement: association by literature curation

Genes (34):
- PNPLA4 (patatin like domain 4, phospholipase and triacylglycerol lipase)
- LIPE (lipase E, hormone sensitive type)
- MOGAT3 (monoacylglycerol O-acyltransferase 3)
- CPT2 (carnitine palmitoyltransferase 2)
- LIPA (lipase A, lysosomal acid type)
- CPT1A (carnitine palmitoyltransferase 1A)
- MOGAT2 (monoacylglycerol O-acyltransferase 2)
- MGLL (monoglyceride lipase)
- APOC3 (apolipoprotein C3)
- PLB1 (phospholipase B1)
- APOA5 (apolipoprotein A5)
- APOA4 (apolipoprotein A4)
- LIPC (lipase C, hepatic type)
- CES1 (carboxylesterase 1)
- PNLIPRP1 (pancreatic lipase related protein 1)
- PNLIP (pancreatic lipase)
- PNLIPRP2 (pancreatic lipase related protein 2 (gene/pseudogene))
- DGAT2 (diacylglycerol O-acyltransferase 2)
- APOE (apolipoprotein E)
- DGAT1 (diacylglycerol O-acyltransferase 1)
- APOB (apolipoprotein B)
- SLC27A1 (solute carrier family 27 member 1)
- MOGAT1 (monoacylglycerol O-acyltransferase 1)
- LIPG (lipase G, endothelial type)
- PNPLA3 (patatin like domain 3, 1-acylglycerol-3-phosphate O-acyltransferase)
- CEL (carboxyl ester lipase)
- P4HB (prolyl 4-hydroxylase subunit beta)
- APOA1 (apolipoprotein A1)
- LPL (lipoprotein lipase)
- CETP (cholesteryl ester transfer protein)
- CD36 (CD36 molecule (CD36 blood group))
- CPT1B (carnitine palmitoyltransferase 1B)
- LIPF (lipase F, gastric type)
- MTTP (microsomal triglyceride transfer protein)
